# SCCPDH

Organism: Homo sapiens
Source: Harmonizome dataset Pathway Commons Protein-Protein Interactions
Set type: interacting protein
Association: protein-protein associations from low-throughput or high-throughput protein-protein interaction data
Measurement: association by data aggregation

saccharopine dehydrogenase (putative).  (NCBI Entrez Gene Database, 51097)

Genes (669):
AARS1, ABCD1, ACADVL, ACBD5, ACLY, ACOT8, ACP1, ACSL1, ACSL3, ACSL4, ACSL5, ACTB, ACTG1, ACTG2, ACTN1, ACTN2, ACTN3, ACTN4, ADAP1, ADD1, ADD3, ADK, AFG3L2, AGPAT5, AGPS,
AHCY, AHNAK, AIFM1, AIMP1, AIP, AKAP8L, AKT1, ALAD, ALDH18A1, ALDH1B1, ALDH1L2, ALDH2, ALDH3A2, AP1B1, AP2B1, AP3B1, AP3S1, APEH, APMAP, ARCN1, ARF3, ARF4, ARF5, ARF6, ARFGEF1,
ARFGEF2, ARHGAP1, ARHGAP4, ARHGAP8, ARHGEF2, ARHGEF7, ARL1, ARL8B, ATAD1, ATAD3A, ATAD3B, ATAD3C, ATG7, ATL3, ATP1A1, ATP1A2, ATP1A3, ATP1A4, ATP1B3, ATP2A1, ATP2A2, ATP2A3, ATP2B1, ATP2B2, ATP2B3,
ATP2B4, ATP4A, ATP5F1A, ATP5F1B, ATP5F1C, ATP5PB, ATP5PO, ATP6V1A, ATP6V1B2, ATP6V1H, ATR, ATXN10, AUP1, B3GAT3, B3GNT1, BABAM2, BAG6, BCAP31, BUB3, BZW1, BZW2, CAD, CAMK2D, CAND1, CANX,
CAP1, CAPN2, CAPRIN1, CAPZA1, CAPZB, CARD9, CARS1, CAT, CCNC, CCT2, CCT3, CCT5, CCT6A, CCT7, CCT8, CD9, CDC37, CDH1, CDK1, CDK19, CERS1, CFL1, CHI3L1, CHMP2A, CHMP4B,
CIP2A, CKAP4, CLCC1, CLGN, CLIC1, CLPB, CLPTM1, CLPX, CLTC, CNN2, CNOT10, CNOT11, CNOT3, CNOT9, COLGALT1, COMT, COPA, COPB1, COPB2, COPE, COPG1, COPG2, CORO7, CPSF6, CPT1A,
CSDE1, CSE1L, CSTF1, CSTF3, CTNNB1, CTNND1, CTPS1, CTPS2, CUL3, CUL4A, CUL4B, CYB5R3, CYFIP1, CYFIP2, CYP51A1, CYRIA, CYRIB, CYTH1, CYTH2, CYTH3, DARS1, DCTN2, DDB1, DDOST, DDX20,
DHCR24, DHCR7, DHRS7, DHRS7B, DHX15, DHX9, DIAPH1, DLST, DNAJA1, DNAJA2, DNAJB12, DNAJC9, DNM1, DNM1L, DNM2, DNM3, DOCK8, DPM1, DPYSL2, DRG1, DSTN, DTYMK, DUSP23, DYNC1H1, DYNC1I2,
DYNC1LI1, DYNC1LI2, ECPAS, EEF1D, EEF1G, EEF2, EFTUD2, EHD1, EHD4, EIF3B, EIF3D, EIF3F, EIF3H, EIF4A1, EIF4A2, EIF4G1, EIF4G3, ELMO2, EMD, EPB41L2, EPCAM, EPHX1, ERAP1, ERGIC3, ERLIN1,
ERLIN2, ESYT1, ESYT2, ETHE1, EXOC5, FAF2, FANCD2, FANCI, FAR1, FAR2, FASN, FDFT1, FKBP8, FNTA, G3BP1, G6PD, GALK1, GAPDH, GARS1, GART, GCN1, GDPD1, GFPT1, GFPT2, GLUD1,
GMPS, GNA12, GNA13, GNAI2, GNAI3, GNAL, GNAO1, GNAS, GNAT3, GNPAT, GOLGA2, GPAT4, GRK2, GRK3, HACD3, HADHA, HADHB, HARS1, HAT1, HAX1, HEATR1, HEATR3, HECTD1, HLA-A, HLA-B,
HLA-C, HLA-H, HM13, HNRNPD, HNRNPH1, HNRNPM, HNRNPR, HSD17B12, HSD17B4, HSDL2, HSP90AA1, HSP90AA2P, HSP90AA4P, HSP90AB1, HSP90AB2P, HSP90AB4P, HSP90B1, HSPA1B, HSPA8, HSPA9, HSPD1, HUWE1, IARS1, IDH1, IDH2,
IKBIP, IKBKB, IKBKG, ILKAP, IMMT, IMPDH2, IPO5, IPO7, IPO8, IPO9, IQGAP1, ITGA6, ITGB1, ITGB2, ITGB4, KARS1, KCTD12, KHSRP, KIF5A, KIF5B, KIF5C, KLC1, KLHDC2, KPNA2, KPNB1,
KRAS, KTN1, LANCL1, LARS1, LBR, LCP1, LDHA, LETM1, LGALS3, LGALS4, LLGL2, LMAN2, LMBR1, LPCAT1, LPCAT2, LRPPRC, LRRC59, LRRC8C, M6PR, MAPK1, MARCKSL1, MARS1, MCM2, MCM4, MCM6,
MDN1, MED12, MED13, MED13L, MED14, MED15, MED16, MED17, MED20, MED23, MED24, MED25, MED26, MED27, MED29, MED4, MED8, MED9, MOGS, MON2, MSH2, MTA2, MTDH, MTX1, MX1,
MYH14, MYH9, MYO18A, MYO1E, MYO1F, NAA15, NACA, NCAPG, NCKAP1L, NCLN, NCSTN, NDUFS1, NDUFS2, NDUFS3, NEK9, NIBAN1, NIPSNAP1, NIPSNAP2, NLRX1, NOMO1, NONO, NOP58, NRDC, NSDHL, NSF,
NTPCR, NUCLEOLIN, NUDT4, NUP205, NUP210, NUP93, OGDH, OGDHL, OLA1, OPLAH, OSBPL8, OTULINL, PABPC1, PABPC3, PABPC4, PAICS, PAXIP1, PCBP1, PCBP2, PDCD6IP, PDHA1, PDHB, PDIA6, PDS5A, PDZD8,
PFKL, PFKP, PGAM1, PGAM5, PGRMC1, PGRMC2, PHB1, PHGDH, PHLDB1, PIGS, PIKFYVE, PITPNB, PKM, PKN2, PLAA, PLEK2, PLIN3, PLLP, PLOD1, PLS1, PLS3, POLD1, POLR2A, POLR2B, POTEE,
PPA2, PPP1CA, PPP1CB, PPP1CC, PPP2CB, PPP2R2A, PPP6C, PPT1, PRKACA, PRKACB, PRKAG1, PRKAR2A, PRKCD, PRKDC, PRMT1, PRMT5, PRR4, PSMC3, PSMC4, PSMC5, PSMC6, PSMD1, PSMD11, PSMD12, PSMD13,
PSMD14, PSMD2, PSMD3, PSMD6, PSMD7, PTGES2, PTK2B, PTOV1, PTPN1, PTPN9, PYCR2, QARS, RAB11A, RAB14, RAB2A, RAB4A, RAB5B, RAB5C, RAB6A, RAB7A, RAB8A, RABL6, RAC2, RAD23B, RAI14,
RALA, RALB, RAN, RANBP1, RARS1, RBBP4, RDH11, RDH13, REPS1, RFC3, RHEB, RNH1, RNPEP, RPL14, RPL3, RPLP0, RPN1, RPN2, RPS6KA1, RPS6KA2, RPS6KA3, RRAS, RRM1, RTN4, RUVBL1,
SACM1L, SAR1A, SARNP, SART3, SCAMP3, SCFD1, SCFD2, SCO2, SCP2, SCYL1, SDHA, SEC22B, SEC23B, SEC61A1, SEC63, SEPTIN11, SEPTIN2, SEPTIN7, SEPTIN9, SERPINB8, SERPINH1, SF3A1, SFXN1, SFXN3, SGPL1,
SH3BP1, SLC1A5, SLC25A1, SLC25A12, SLC25A13, SLC25A24, SLC25A3, SLC25A5, SLC3A2, SLC7A5, SMARCB1, SMC1A, SMC3, SNAPIN, SNX5, SPAG5, SPTAN1, SPTBN1, SPTLC1, SPTLC2, SQOR, SRP54, SRP68, SRP72, SRP9,
SRPK1, SRPRA, SRPRB, SSRP1, STARD10, STAT3, STT3A, STT3B, STXBP2, STXBP5, SUCLA2, SUN2, SURF4, SYNCRIP, TAGLN2, TARS1, TBC1D15, TBC1D4, TBCD, TECR, TFRC, TIMM50, TLN1, TM9SF4, TMED9,
TMEM109, TMEM161A, TMEM33, TMOD2, TMOD3, TMPO, TMX1, TNPO1, TNPO2, TOMM70, TOR1AIP1, TPD52, TPD52L2, TPM3, TPP1, TRAFD1, TRAP1, TRIM28, TRIP13, TSPAN8, TTC39B, TTI1, TUBA1B, TUBA1C, TUBAL3,
TUBB1, TUBB3, TUBB4A, TUBB4B, TUBB8, TUFM, UBA1, UBA7, UBC, UBE2N, UBE3C, UCK2, UNC45A, UQCRC2, USP15, VAC14, VARS1, VAT1, VCP, VDAC2, VPS35, VPS51, VSNL1, VTA1, WASHC5,
WDR77, WRNIP1, XPO1, XPO4, XPO5, XPO7, XPOT, XRCC4, XRCC5, XRCC6, YME1L1, YWHAB, YWHAE, YWHAG, YWHAQ, YWHAZ, ZC3H15, ZMPSTE24, ZWILCH

Link: http://www.ncbi.nlm.nih.gov/gene/51097
